microRNA set: complement component C1q complex binding (GO:0001849)
Species: Mus musculus
Database: miEAA, GO Annotations indirect mature

microRNAs (44):
- mmu-miR-3089-5p
- mmu-miR-1199-5p
- mmu-miR-1192
- mmu-miR-26a-5p
- mmu-miR-9-5p
- mmu-miR-24-3p
- mmu-miR-146a-5p
- mmu-miR-1962
- mmu-miR-344e-3p
- mmu-miR-410-3p
- mmu-miR-34a-5p
- mmu-miR-546
- mmu-miR-5098
- mmu-miR-1195
- mmu-miR-5135
- mmu-miR-146b-5p
- mmu-miR-3083-5p
- mmu-miR-466p-3p
- mmu-miR-449a-5p
- mmu-miR-883b-5p
- mmu-miR-298-5p
- mmu-miR-1943-5p
- mmu-miR-10a-5p
- mmu-miR-485-5p
- mmu-miR-224-5p
- mmu-miR-466c-3p
- mmu-miR-375-3p
- mmu-miR-425-5p
- mmu-miR-344d-3p
- mmu-miR-34c-5p
- mmu-miR-290a-5p
- mmu-miR-3082-5p
- mmu-miR-34b-5p
- mmu-miR-10b-5p
- mmu-miR-709
- mmu-miR-495-3p
- mmu-miR-804
- mmu-miR-449b
- mmu-miR-292a-5p
- mmu-miR-466b-3p
- mmu-miR-706
- mmu-miR-449c-5p
- mmu-miR-5107-5p
- mmu-miR-339-5p
